Macrophage, Intestine
Mus musculus, CellMarker 2.0

Cell Ontology: CL:0000235
Papers: IRF5 guides monocytes toward an inflammatory CD24c macrophage phenotype and promotes intestinal inflammation +. Science immunology 2020 (PMID 32444476) | Network analysis of transcriptomic diversity amongst resident tissue macrophages and dendritic cells in the mouse mononuclear phagocyte system. PLoS biology 2020 (PMID 33031383)
Tissue: Intestine
Condition: normal

Marker genes (28):
- Clec4e (C-type lectin domain family 4, member e): experiment (PMID 32444476)
- Ifitm3 (interferon induced transmembrane protein 3): experiment (PMID 32444476)
- Ly6c2 (lymphocyte antigen 6 family memberC2): experiment (PMID 32444476)
- Cx3cr1 (C-X3-C motif chemokine receptor 1): experiment (PMID 32444476)
- Rel (Rel proto-oncogene, NFKB subunit): experiment (PMID 32444476)
- H2-Ab1 (histocompatibility 2, class II antigen A, beta 1): experiment (PMID 32444476)
- Itgax (integrin alpha X): reported as Cd11c; experiment (PMID 32444476)
- Cd81 (CD81 antigen): experiment (PMID 32444476)
- Cd9 (CD9 antigen): experiment (PMID 32444476)
- Alox5ap (arachidonate 5-lipoxygenase activating protein): experiment (PMID 32444476)
- Il7r (interleukin 7 receptor): experiment (PMID 32444476)
- Ccl8 (C-C motif chemokine ligand 8): experiment (PMID 32444476)
- S100a4 (S100 calcium binding protein A4): experiment (PMID 32444476)
- Nlrp3 (NLR family, pyrin domain containing 3): experiment (PMID 32444476)
- Hes1 (hes family bHLH transcription factor 1): experiment (PMID 32444476)
- Acp5 (acid phosphatase 5, tartrate resistant): experiment (PMID 32444476)
- Timd4 (T cell immunoglobulin and mucin domain containing 4): experiment (PMID 33031383)
- Il10 (interleukin 10): experiment (PMID 32444476)
- Cx3Ce1: experiment (PMID 32444476)
- Mrc1 (mannose receptor, C type 1): experiment (PMID 32444476)
- Cd209a (CD209a antigen): experiment (PMID 32444476)
- Adgre1 (adhesion G protein-coupled receptor E1): experiment (PMID 32444476)
- Cd4 (CD4 antigen): experiment (PMID 33031383)
- Klf2 (Kruppel-like transcription factor 2 (lung)): experiment (PMID 32444476)
- Ccr2 (C-C motif chemokine receptor 2): experiment (PMID 32444476)
- Cd14 (CD14 antigen): experiment (PMID 32444476)
- Runx3 (runt related transcription factor 3): experiment (PMID 32444476)
- Ccl2 (C-C motif chemokine ligand 2): experiment (PMID 32444476)
